Organism: Drosophila melanogaster
Source: Alliance of Genome Resources curated wild-type expression

Genes expressed here (2):
- caps (capricious): (embryonic stage, in situ reporter) PMID:9641918; (embryonic stage, RNA in situ) PMID:9641918
- Ip6k (Inositol hexakisphosphate kinase): (third instar larval stage, in situ reporter)

Further genes annotated to more specific terms (1):
mtSSB

Structure: muscle cell of A1-7 dorsal oblique muscle 2
Any muscle cell (FBbt:00005074) that is part of some A1-7 dorsal oblique muscle 2 (FBbt:00058438).
Identifier: FBbt:00000610
Synonyms: A1-7 deo3 cell; A1-7 DO2 cell; muscle cell of A1-7 dorsal external oblique 3
Parent terms: is a A1-7 dorsal oblique muscle cell; is a muscle cell of dorsal oblique muscle 2; part of A1-7 dorsal oblique muscle 2
Child terms with annotated genes: muscle cell of abdominal 2 dorsal oblique muscle 2 (1); muscle cell of abdominal 7 dorsal oblique muscle 2 (1)
